Curated Gene Ontology annotations of one organism
Evidence codes: ISS sequence or structural similarity

social behavior (biological process, GO:0035176)
- Gp-9 (Pheromone-binding protein Gp-9): involved in, ISS

extracellular region (cellular component, GO:0005576)
- Gp-9: located in, ISS

Organism: Solenopsis daguerrei
